Organism: Caenorhabditis elegans
Source: Gene Ontology annotations
Aspect: biological process
Evidence codes: IEA electronic annotation; IGI genetic interaction

Genes annotated directly (2):
- djr-1.1 (Glutathione-independent glyoxalase DJR-1.1): acts upstream of, IGI with djr-1.2 (part of cellular response to glyoxal; part of cellular response to methylglyoxal) PMID:22523093 | involved in, IEA
- djr-1.2 (Glutathione-independent glyoxalase DJR-1.2): acts upstream of, IGI with djr-1.1 (part of cellular response to glyoxal; part of cellular response to methylglyoxal) PMID:22523093 | involved in, IEA

GO term: negative regulation of oxidative stress-induced intrinsic apoptotic signaling pathway
Any process that stops, prevents or reduces the frequency, rate or extent of an oxidative stress-induced intrinsic apoptotic signaling pathway.
Identifier: GO:1902176
Synonyms: down regulation of intrinsic apoptotic signaling pathway in response to oxidative stress; down-regulation of intrinsic apoptotic signaling pathway in response to oxidative stress; downregulation of intrinsic apoptotic signaling pathway in response to oxidative stress; negative regulation of intrinsic apoptotic signaling pathway in response to oxidative stress
Parent terms: is a regulation of oxidative stress-induced intrinsic apoptotic signaling pathway; is a negative regulation of intrinsic apoptotic signaling pathway
Regulates: negatively regulates intrinsic apoptotic signaling pathway in response to oxidative stress
